Set: MP_DECREASED_URINE_SODIUM_LEVEL
Species: Mus musculus
Database: MSigDB 2026.2.Mm, Mammalian Phenotype Ontology
Description: lower than normal amount of sodium in the urine
Exact source: MP:0006317

Members (29):
Clcn2 Akr1b1 Cyp2c23 Sctr Ptger1 Wnk1 Hsd11b2 Tgfb1 Adamts1 Slc12a3 Slc12a1 Stk39 Drd3 Bsnd Guca2b Col4a4 Pou3f3 Adcy6 Slc4a11 Agt Cybb Vav2 Spp1 Upk2 Umod
Aqp1 Vav3 Cltrn Mas1
